GO term: collagen type XXVII trimer
Species: Rattus norvegicus
Database: Gene Ontology annotations
Description: A collagen homotrimer of alpha1(XXVII) chains. These trimers form thin, non-striated fibrils. Type XXVII collagen triple helices play a role during the calcification of cartilage and the transition of cartilage to bone.
Identifier: GO:1990325
Parent terms: is a fibrillar collagen trimer
Aspect: cellular component
Evidence codes: IEA electronic annotation

Genes annotated directly (1):
- Col27a1 (collagen type XXVII alpha 1 chain): part of, IEA
